POR1
Saccharomyces cerevisiae, YeastEnrichr library PPI Hubs BioGRID 2018

Set type: interaction partners of the named gene

Genes (106):
- BFR1 (Bfr1p)
- BRE5 (Bre5p)
- BUD32 (serine/threonine protein kinase BUD32)
- BXI1 (Bxi1p)
- CBR1 (cytochrome-b5 reductase)
- CDC53 (cullin CDC53)
- COQ3 (hexaprenyldihydroxybenzoate methyltransferase)
- COX20 (Cox20p)
- CRM1 (exportin CRM1)
- CSE2 (Cse2p)
- CSE4 (centromeric DNA-binding histone H3-like protein CSE4)
- DHH1 (DExD/H-box ATP-dependent RNA helicase DHH1)
- DMC1 (recombinase DMC1)
- DPH1 (2-(3-amino-3-carboxypropyl)histidine synthase)
- DUF1 (Duf1p)
- EMC3 (ER membrane complex subunit EMC3)
- ENO1 (phosphopyruvate hydratase ENO1)
- ENP1 (snoRNA-binding rRNA-processing protein ENP1)
- ERP2 (Erp2p)
- EXP1 (Exp1p)
- GAS4 (1,3-beta-glucanosyltransferase)
- GCN1 (Gcn1p)
- GET3 (guanine nucleotide exchange factor GET3)
- GRR1 (SCF ubiquitin ligase complex subunit GRR1)
- HEK2 (Hek2p)
- HSP42 (heat shock protein HSP42)
- HSP60 (chaperone ATPase HSP60)
- HSP82 (Hsp90 family chaperone HSP82)
- IFA38 (ketoreductase)
- IGO1 (phosphatase regulator)
- INP52 (phosphatidylinositol-3-/phosphoinositide 5-phosphatase INP52)
- IXR1 (DNA-binding transcription repressor IXR1)
- KAP123 (karyopherin KAP123)
- LAS1 (rRNA-processing protein LAS1)
- LTO1 (ribosome biosynthesis protein LTO1)
- LYS1 (saccharopine dehydrogenase (NAD+, L-lysine-forming))
- MDM12 (ERMES complex subunit MDM12)
- MDM34 (ERMES complex subunit MDM34)
- MIC10 (Mic10p)
- MIC12 (Mic12p)
- MIC60 (Mic60p)
- MKT1 (Mkt1p)
- MMM1 (ERMES complex subunit MMM1)
- MMS1 (Mms1p)
- MMS22 (Mms22p)
- NAB2 (mRNA-binding protein NAB2)
- NGR1 (Ngr1p)
- NUC1 (ribonuclease)
- OM14 (Om14p)
- OM45 (Om45p)
- OTU1 (ubiquitin-specific protease OTU1)
- PET9 (ADP/ATP carrier protein PET9)
- PHB1 (prohibitin subunit PHB1)
- PMR1 (Ca(2+)/Mn(2+)-transporting P-type ATPase PMR1)
- PMT1 (dolichyl-phosphate-mannose-protein mannosyltransferase PMT1)
- PSA1 (mannose-1-phosphate guanylyltransferase)
- PSG1 (Psg1p)
- RHO2 (Rho family GTPase RHO2)
- RLP7 (Rlp7p)
- RPA135 (DNA-directed RNA polymerase I core subunit RPA135)
- RPB2 (DNA-directed RNA polymerase II core subunit RPB2)
- RPC82 (DNA-directed RNA polymerase III subunit C82)
- RPL4A (60S ribosomal protein uL4 RPL4A)
- RPN1 (proteasome regulatory particle base subunit RPN1)
- RPN10 (proteasome regulatory particle base subunit RPN10)
- RPN11 (proteasome regulatory particle lid subunit RPN11)
- RPS4A (40S ribosomal protein eS4 RPS4A)
- RPS5 (40S ribosomal protein uS7 RPS5)
- RPS8A (40S ribosomal protein eS8 RPS8A)
- RPT3 (proteasome regulatory particle base subunit RPT3)
- RPT5 (proteasome regulatory particle base subunit RPT5)
- RVB1 (RuvB family ATP-dependent DNA helicase pontin)
- RVB2 (RuvB family ATP-dependent DNA helicase reptin)
- RVS161 (amphiphysin-like protein RVS161)
- SAM35 (SAM complex subunit SAM35)
- SAM50 (SAM complex subunit SAM50)
- SAP185 (Sap185p)
- SBP1 (Sbp1p)
- SEC28 (coatomer subunit epsilon)
- SFK1 (Sfk1p)
- SHY1 (cytochrome oxidase assembly protein SHY1)
- SNF1 (AMP-activated serine/threonine-protein kinase catalytic subunit SNF1)
- SPB4 (ATP-dependent RNA helicase SPB4)
- SSA1 (Hsp70 family ATPase SSA1)
- SSB2 (Hsp70 family ATPase SSB2)
- SSC1 (Hsp70 family ATPase SSC1)
- TAF5 (chromatin modification protein)
- TAF6 (TATA-binding protein-associated factor TAF6)
- TIM23 (protein transporter TIM23)
- TMA108 (Tma108p)
- TMA46 (translation machinery-associated protein TMA46)
- TOM1 (E3 ubiquitin-protein ligase TOM1)
- TOM20 (TOM complex receptor protein TOM20)
- TOM22 (Tom22p)
- TOM40 (TOM complex pore protein TOM40)
- TOM70 (protein channel TOM70)
- TUB3 (alpha-tubulin TUB3)
- UBC
- UBP3 (mRNA-binding ubiquitin-specific protease UBP3)
- UTP13 (U3 snoRNA-associated protein UTP13)
- VID24 (glucose-induced degradation complex subunit VID24)
- VID30 (glucose-induced degradation complex subunit VID30)
- YCK1 (serine/threonine protein kinase YCK1)
- YKU80 (ATP-dependent DNA helicase YKU80)
- YPT53 (Rab family GTPase YPT53)
- YPT7 (Rab family GTPase YPT7)
